DUSP11
Homo sapiens, Enrichr library BioPlex 2017

Set type: proteins that physically interact with the named protein or belong to its complex
Resource: http://bioplex.hms.harvard.edu/

Genes (10):
- SYNCRIP (synaptotagmin binding cytoplasmic RNA interacting protein)
- KLHL40 (kelch like family member 40)
- PLOD1 (procollagen-lysine,2-oxoglutarate 5-dioxygenase 1)
- APOBEC3D (apolipoprotein B mRNA editing enzyme catalytic subunit 3D)
- PRR11 (proline rich 11)
- APBA3 (amyloid beta precursor protein binding family A member 3)
- AHCYL2 (adenosylhomocysteinase like 2)
- FGF3 (fibroblast growth factor 3)
- HNRNPA1 (heterogeneous nuclear ribonucleoprotein A1)
- PRKCA (protein kinase C alpha)
